Organism: Homo sapiens
Source: Harmonizome dataset HuGE Navigator Gene-Phenotype Associations
Set type: phenotype
Association: gene-phenotype associations by automated GWAS curation
Measurement: genetic association by text-mining

Genes (9):
- ABO (ABO, alpha 1-3-N-acetylgalactosaminyltransferase and alpha 1-3-galactosyltransferase)
- F2 (coagulation factor II, thrombin)
- F5 (coagulation factor V)
- GP1BA (glycoprotein Ib platelet subunit alpha)
- GP1BB (glycoprotein Ib platelet subunit beta)
- GP5 (glycoprotein V platelet)
- GP9 (glycoprotein IX platelet)
- MYH9 (myosin heavy chain 9)
- VWF (von Willebrand factor)

Gene list: von Willebrand Disease
A coagulation protein disease that is a hereditary abnormality which slows the blood clotting process. It arises from a qualitative or quantitative deficiency of von Willebrand factor (vWF), a multimeric protein that is required for platelet adhesion. (Human Disease Ontology, DOID_12531)
